# mitochondrial endopeptidase Clp complex

Organism: Sus scrofa
Source: Gene Ontology annotations
Aspect: cellular component
Evidence codes: IEA electronic annotation

A Clp endopeptidase complex located in the mitochondrion.

Genes annotated directly (1):
- CLPX (caseinolytic mitochondrial matrix peptidase chaperone subunit X): part of, IEA

Identifier: GO:0009841
Parent terms: is a endopeptidase Clp complex; is a mitochondrial protein-containing complex; part of mitochondrial matrix
